Organism: Homo sapiens
Source: ChEA3 tissue library, upper GI
Content: genes co-expressed with the factor in samples of this tissue

Co-expressed genes (300):
ANXA10 CYSTM1 CCKBR FOXP4 CARNS1 SPINK1 GATA4 CLDN18 AGR2 C16orf89 VSIG1 SERPINA4 LGALS2 SLC29A2 GCNT1 PPARG VSIG2 CDC42EP1 SMIM24 GATA5 ARL14 TMEM92 FAR1 VILL MYRF
HMGCS2 SPDEF STARD10 MECOM TOX3 GPRC5C PRDM16 GSTA1 SLC4A4 TMEM238L FOXQ1 MST1P2 RFLNA TFF2 MST1L IHH SLC39A5 MSMB GDF15 FOXA1 SULT1C2 NR0B2 DAPK1 SLC12A2 CYP2S1
RPS6 BMP3 CTSE UNC5CL AFM BAHCC1 MLPH FOXA2 ARHGEF28 TMPRSS2 TEX29 ETNK1 PIK3C2G HID1 LRRC31 FLRT3 CYP2C19 RPS12P27 B3GNT6 RASSF7 RP11-1267H10.4 AGPAT5 HPDL GLB1 SULT1E1
RGS4 CKMT2 CBLIF ABCC3 MAGI1 EGLN3 H2AC18 RPS16P9 C9orf152 ATP4B SIDT2 RASSF6 FOXA3 EPCAM UGT2A3 PRR15L GMDS SLC60A1 CAPN8 SLC38A11 CHKA PDCD4 BCL2L15 HNF1A SLC9A2
RGL3 CHST13 PRSS2 ATP4A GPRC5B ELOVL4 TXNIP TMEM63A TSPAN8 EDEM3 RP11-118B18.3 SGK2 LRIG1 DGKD SLC41A2 RP11-814E24.3 A4GNT TMEM38A UGT8 SLC38A4 PDIA5 RHOH CYP2W1 RP11-40A7.2 GALNT3
CAPN13 TRIM50 CGN TRIM24 ARFGEF3 LDHAP5 B4GALNT3 HILPDA CYCSP4 ADH1C MTHFS HPN SLC17A9 RNF128 COQ8A MUC1 PPM1H C1orf53 ASPH RP11-776K3.1 RP11-1029M24.1 BAIAP2L2 RPL21P103 AMHR2 FAM107B
ELF3 BMP2 PELI2 LYZ FGD4 TPM3P9 MUC6 FUT9 ERN2 AC008171.1 LRP5 AC104308.2 RP11-1275J23.3 F2RL1 RP11-259F16.3 SLC44A3 C1GALT1 HNRNPH1P1 KCNJ16 ANKRD61 FA2H RALGAPA2 RELL1 RP11-278L15.6 COL27A1
HTR5BP FMOD RP11-777B9.1 SIK2 FARP1 JUN ARMCX6 PIGG SEL1L3 KAAG1 KIF12 FMO5 GOLM1 CTD-2509G16.1 CLIC6 CRACR2B CTC-543D15.1 L34079.2 TACR3 RP11-56H7.2 RP11-470B22.1 PRELID2 KRT8P40 LENG8 TXNP3
TBC1D3F VEGFA LARP7P3 ESRRG RP11-190G13.4 CTD-3233P19.7 CPD CREB3L3 CTD-2027I19.2 DEPTOR CXADR GDPD2 FTLP14 AKR7A3 GCGR ELAPOR1 RP4-700A9.1 SLC44A1 SRPK2P1 ATP8B1 CA9 LIPH PSCA CCKAR RP11-419L20.2
HOOK2 TLK1 OSBPL7 CHMP4C BLNK PRKAB1 SEMA3B DNM2 PPP1R9A GJC2 SEL1L MTRNR2L13 CREB3L1 ATP5MC1P7 RP4-633I8.3 KRT18P25 RP11-491H9.3 LRIG3 SETP20 AP000619.5 PTP4A1 FAR1P1 UBL3 DNAH17 HDHD3
MUC5AC TIMCC SLC26A1 ARHGAP17 HGD ERBB3 RP11-75A9.3 BAIAP2L1 CYP2C9 SH3BGRL2 ZNF764 CFB AC074117.13 DDAH1 RP11-115L11.1 C2CD4B ABCC5 CTSH RP5-1068B5.1 SLC22A8 PNMA3 WDR6 RP11-195E2.1 RP11-131K17.1 SLC19A2
HNRNPA1P21 GAK ACY1 SRRM2 ORM2 RP11-112J1.1 SLC44A4 RPL29P33 ALDH1A1 QSOX1 FAM20A GPER1 SEMA4G PGA4 FAM13A POU2AF3 OCLN LSR AC234582.1 LNX2 SAT1 RP11-429A20.2 GLUL ERICH5 RP11-277B15.1

Transcription factor: GATA6 (GATA binding protein 6)
